# PD182912

Organism: Homo sapiens
Source: Probes & Drugs

Targets (16):
- GABRA6 (gamma-aminobutyric acid type A receptor subunit alpha6): biochemical pActivity 6.74
- GABRA5 (gamma-aminobutyric acid type A receptor subunit alpha5): biochemical pActivity 6.74
- GABRG1 (gamma-aminobutyric acid type A receptor subunit gamma1): biochemical pActivity 6.74
- GABRD (gamma-aminobutyric acid type A receptor subunit delta): biochemical pActivity 6.74
- GABRB2 (gamma-aminobutyric acid type A receptor subunit beta2): biochemical pActivity 6.74
- GABRB1 (gamma-aminobutyric acid type A receptor subunit beta1): biochemical pActivity 6.74
- GABRG2 (gamma-aminobutyric acid type A receptor subunit gamma2): biochemical pActivity 6.74
- GABRG3 (gamma-aminobutyric acid type A receptor subunit gamma3): biochemical pActivity 6.74
- GABRA4 (gamma-aminobutyric acid type A receptor subunit alpha4): biochemical pActivity 6.74
- GABRE (gamma-aminobutyric acid type A receptor subunit epsilon): biochemical pActivity 6.74
- GABRP (gamma-aminobutyric acid type A receptor subunit pi): biochemical pActivity 6.74
- GABRA3 (gamma-aminobutyric acid type A receptor subunit alpha3): biochemical pActivity 6.74
- GABRA2 (gamma-aminobutyric acid type A receptor subunit alpha2): biochemical pActivity 6.74
- GABRQ (gamma-aminobutyric acid type A receptor subunit theta): biochemical pActivity 6.74
- GABRA1 (gamma-aminobutyric acid type A receptor subunit alpha1): biochemical pActivity 6.74
- GABRB3 (gamma-aminobutyric acid type A receptor subunit beta3): biochemical pActivity 6.74
